Relations of Homo sapiens MRPL28 in MSigDB transcription factor motif sets, through Pathway Commons

MRPL28 has its expression controlled by HNF1A.